Organism: Homo sapiens
Source: miEAA, miRWalk GO mature

microRNAs (20):
hsa-miR-484, hsa-miR-101-3p, hsa-miR-24-3p, hsa-miR-130b-3p, hsa-miR-106b-5p, hsa-miR-93-5p, hsa-miR-122-5p, hsa-miR-615-3p, hsa-miR-192-5p, hsa-miR-148b-3p, hsa-miR-548b-3p, hsa-let-7g-5p, hsa-miR-23b-3p, hsa-miR-335-5p, hsa-miR-215-5p, hsa-miR-375-3p, hsa-miR-505-3p, hsa-miR-186-5p, hsa-miR-27a-3p, hsa-miR-33a-5p

microRNA set: GO0010738 regulation of protein kinase a signaling cascade
